GO term: spindle pole
Species: Dictyostelium discoideum
Database: Gene Ontology annotations
Description: Either of the ends of a spindle, where spindle microtubules are organized; usually contains a microtubule organizing center and accessory molecules, spindle microtubules and astral microtubules.
Identifier: GO:0000922
Parent terms: is a cellular anatomical structure; part of spindle
Child terms with annotated genes: polar microtubule (1); spindle pole centrosome (2); mitotic spindle pole (8)
Aspect: cellular component
Evidence codes: IBA biological aspect of ancestor; IDA direct assay; IEA electronic annotation

Genes annotated directly (12):
- nup93 (nucleoporin 93): located in, IDA (exists during mitotic telophase; exists during mitotic metaphase) PMID:35159217
- spc97 (spindle pole body component 97): located in, IEA
- tacc1 (transforming acidic coiled-coil-containing protein): is active in, IBA | located in, IDA PMID:20658257
- eb1 (microtubule-associated protein EB1): part of, IDA PMID:12134070
- DDB_G0267918 (hypothetical protein): located in, IDA (exists during mitotic metaphase; exists during mitotic telophase) PMID:35159217
- mtaA (XMAP215 family protein): is active in, IDA PMID:10769206; IBA | located in, IDA PMID:18326585; IDA PMID:20658257
- DDB_G0285313 (hypothetical protein): is active in, IDA (existence starts and ends during mitotic metaphase) PMID:19466752
- icpA (inner centromere protein, ARK binding region family protein): colocalizes with, IDA PMID:16339076
- plk (polo family protein kinase): is active in, IBA | located in, IDA (existence starts and ends during mitotic metaphase) PMID:19466752
- spc98 (spindle pole body component 98): located in, IEA
- DDB_G0276805 (hypothetical protein): is active in, IBA
- aurK (Aurora family protein kinase): is active in, IBA | located in, IDA PMID:18326585; IEA

Further genes annotated to more specific terms (9):
DDB_G0287165, DDB_G0282851, DDB_G0286713, DDB_G0283111, cycB, DDB_G0278793, DDB_G0277133, corA, kif12
